Organism: Homo sapiens
Source: Harmonizome dataset GO Molecular Function Annotations 2025
Set type: molecular function
Association: gene-molecular function associations from curated gene annotations
Measurement: association by literature curation

Genes (2):
FNTA, PGGT1B

Gene list: CAAX-protein geranylgeranyltransferase activity
Catalysis of the reaction: geranylgeranyl diphosphate + protein-cysteine = S-geranylgeranyl-protein + diphosphate. This reaction is the formation of a thioether linkage between the C-1 atom of the geranylgeranyl group and a cysteine residue fourth from the C-terminus of the protein. The protein substrates have the C-terminal sequence CA1A2X, where the terminal residue, X, is preferably leucine and A2 should not be aromatic. Known substrates include most g-subunits of heterotrimeric G proteins and Ras-related GTPases such as members of the Ras and Rac/Rho families. (Gene Ontology, GO_0004662)
Link: http://amigo.geneontology.org/amigo/term/GO:0004662
